Organism: Danio rerio
Source: FishEnrichr library Anatomy GeneRIF Predicted zscore
Set type: genes predicted for the term from their co-expression with genes already linked to it

Genes (29):
tp63, fabp2, hoxd4a, st3gal7, bmp3, cemip2, myo5b, cdo1, bmp2a, notch3, pitx3, erbb3a, foxa2, sparc, dlx3b, gli2a, cav1, cd2ap, met, jupa, crabp2a, enc3, slc2a2, yap1, myo1b,
ihhb, net1, dla, cd36

Gene list: acinar cell
